Transcription factor: ZNF217 (zinc finger protein 217)
Species: Homo sapiens
Database: ChEA3 tissue library, lung
Content: genes co-expressed with the factor in samples of this tissue

Co-expressed genes (300):
PPP6R3, RP11-178C3.7, TP53TG3GP, VCY, VCY1B, MTCO3P10, ZFP64, GUSBP12, AP000647.3, GS1-600G8.4, CPT1A, TENM3, RP11-1217F2.21, SLC7A10, TMEM26, KMT5B, IGHMBP2, BDP1, CTD-2319I12.9, ASXL2, KREMEN2, CSE1L, PAX6, WDR75, UNC5D,
FGF4, HSP90AB1, BHLHE23, PRKDC, ART2BP, NUP153, NEMP1, IGF2BP3, RAPGEF2, TRIM37, XPO5, POLA1, ARHGAP19, NUP155, FZD8, PDZRN4, RP6-24A23.6, LRPPRC, STAU1, C2orf69, GJA1, MSH2, FADD, GCG, CCDC140,
SALL4, SUCO, SRPK1, MLLT10, MYSM1, EXOC6B, PPFIA1, KERA, DDX46, EML4, PREPL, GATA4, FOXJ3, PMS2, UTP20, SRBD1, RBM19, ZNF740, HOXA1, RP11-1217F2.19, PRP4K, TFAP2A, RAD51AP1, DROSHA, NUFIP2,
ZFR, UBR4, EXOSC10, HEATR1, TCERG1, DDX27, SLC7A3, RAD18, GBX2, U2SURP, ISYNA1, MED1, FXR1, UNCX, WDR70, ATR, RBM15, AC005008.3, ZNF280C, IRS4, GLO1, HNRNPU, MAP4K3, RP11-666A20.3, HAPLN2,
ATL2, CTCFL, RNGTT, POLR1A, HTR6, MSH6, NCAPG2, RALGAPB, FOXL2, IQGAP1, NCAPH, RPS6KB1, TICRR, H3C8, SP3, NOL10, NUP205, MELK, WDR3, DHX37, SART3, STAMBP, RAD54L, PDCD11, SMG5,
ERCC6L, ITCH, TAF2, CIP2A, DCAF1, AC005307.3, ATXN7L2, PKN2, RP11-1217F2.17, CNOT1, WDR35, DDX31, HJURP, SRSF1, MCM10, PAX3, GCFC2, THADA, LRRC40, PIP5K1A, KHDC4, RTEL1, BRME1, CMTR1, HOXC13,
INTS8, SNRNP200, EXOC4, MRPS30, CALR3, LARS2, ALMS1, RRM2, H2AC11, ADRA2C, ZNF849P, H2BC13, PRRC2A, WDHD1, PIBF1, ANKRD63, HNRNPA2B1, BUB1, ZKSCAN8, FIGN, KIAA0753, SCAF8, MYBBP1A, DCAF8, GMPS,
BUB1B, ANAPC1, ZNF507, RBM39, DIDO1, RP11-22B23.1, HNRNPC, DEK, RPTOR, COPG2, KIFC1, NSD3, DHX57, DPPA2, TGS1, PIAS3, AHCTF1, RFC5, RNF169, UPF2, SEMA3C, SLC4A7, DNAJC11, SLC45A1, TFAP2C,
TTC27, RPRD1B, MED14, OTX1, POLQ, RP11-566K19.5, GART, ATXN3L, AC145212.1, GPHN, SUZ12, RCC1, PTCD3, POMK, USP39, CTPS1, KDM2A, KCNK15, SKIDA1, CT62, LARP4, RAD54B, MKLN1, USP21, RANBP2,
HENMT1, UTP14A, STRN, USP32, SEC23IP, IQGAP3, GPR19, NUP107, CAD, CT45A10, OR10AE3P, DIP2B, PSMD1, NUCLEOLIN, PUS7, PRRC2C, IFT80, NOL11, OR8B9P, VSIG8, CEP128, SIN3A, DDX12P, E2F3, XPO1,
SON, FOXD3, RP11-96L14.8, GTF2A1, ATP9A, KLF14, RP11-474G23.1, CSTF3, DDX20, CCT3, KPNA4, DPM1, MYO19, NUP88, ACAD9, MCIDAS, ORC1, RRP7BP, TTLL4, NR2F2, PRPF40A, SYNCRIP, SCML2, RP11-49P4.7, OTUD6B,
TMPOP1, KNTC1, NCAPD2, NDUFV1, WT1, RP11-726G23.10, HELLS, PARN, CDC73, AC008268.2, ZNF142, CDCA3, NSUN2, LSM14B, TRAIP, CTB-60B18.22, TRMT11, FAM43B, GFM1, NUP98, THUMPD2, WDR4, ZIC4, DCUN1D4, DAP3
